Organism: Caenorhabditis elegans
Source: WormEnrichr library Phenotypes WormBase 2018
Set type: genes associated with a phenotype

Genes (10):
- daf-1 (Cell surface receptor daf-1)
- daf-14 (Smad-related protein daf-14)
- daf-5 (Ski protein homolog)
- daf-7 (Dauer larva development regulatory growth factor daf-7)
- daf-8 (Smad protein daf-8)
- exp-1 (Gamma-aminobutyric acid receptor exp-1)
- hlh-28 (BHLH domain-containing protein)
- hlh-29 (BHLH domain-containing protein)
- npr-1 (Neuropeptide receptor npr-1)
- pdk-1 (3-phosphoinositide-dependent protein kinase 1)

Gene list: social feeding increased WBPhenotype:0000660
